sympathetic ganglion development
Homo sapiens, Harmonizome dataset GO Biological Process Annotations

The process whose specific outcome is the progression of a sympathetic ganglion over time, from its formation to the mature structure. (Gene Ontology, GO_0061549)

Link: http://amigo.geneontology.org/amigo/term/GO:0061549
Set type: biological process
Association: gene-biological process associations from curated gene annotations
Measurement: association by literature curation

Genes (9):
ASCL1, SEMA3A, FZD3, INSM1, NRP2, SEMA3F, CTNNB1, PHOX2B, NRP1
